nucleoside triphosphate biosynthetic process (GO:0009142)
Mus musculus, miEAA, GO Annotations indirect mature

microRNAs (6):
mmu-miR-7b-5p mmu-miR-15a-5p mmu-miR-223-3p mmu-miR-9-5p mmu-miR-181b-5p mmu-miR-30a-5p
